Organism: Danio rerio
Source: ZFIN single-gene phenotypes, by affected structure or process
Aspect: biological process

Genes whose perturbation gives this phenotype (3):
- pih1d1 (PIH1 domain containing 1): (process quality) pih1d1<ja102/ja102> ZDB-PUB-180510-7
- mettl3 (methyltransferase like 3): (decreased process quality) mettl3<ihb306/ihb306> (AB) ZDB-PUB-171204-45; (decreased process quality) mettl3<ihb307/ihb307> (AB) ZDB-PUB-171204-45
- dnaaf6 (dynein axonemal assembly factor 6): (process quality) dnaaf6<ja105/ja105> (TL) ZDB-PUB-180510-7

Phenotype: flagellated sperm motility
The directed, self-propelled movement of a cilium (aka flagellum) that contributes to the movement of a flagellated sperm.
Identifier: GO:0030317
Synonyms: flagellated sperm movement; sperm flagellum movement; sperm flagellum movement involved in flagellated sperm motility; sperm flagellum movement involved in flagellated sperm movement
Parent terms: is a cilium-dependent cell motility; is a cilium movement involved in cell motility; is a sperm motility
